photoreceptor cell maintenance
Mus musculus, Gene Ontology annotations

Any process preventing the degeneration of the photoreceptor, a specialized cell type that is sensitive to light.

Identifier: GO:0045494
Parent terms: is a multicellular organismal process; part of retina homeostasis
Aspect: biological process
Evidence codes: IBA biological aspect of ancestor; IDA direct assay; IEA electronic annotation; IGI genetic interaction; IMP mutant phenotype; ISO sequence orthology; ISS sequence or structural similarity

Genes annotated directly (40):
- Abca4 (ATP-binding cassette, sub-family A member 4): acts upstream of or within, IMP (occurs in macula of retina) PMID:11431429
- Ank3 (ankyrin 3, epithelial): involved in, IMP PMID:19299621
- Arap1 (ArfGAP with RhoGAP domain, ankyrin repeat and PH domain 1): involved in, IMP PMID:28324111; IMP PMID:35758026
- Atp1b2 (ATPase, Na+/K+ transporting, beta 2 polypeptide): acts upstream of or within, IMP (occurs in retina) PMID:7525597
- Bbs12 (Bardet-Biedl syndrome 12): acts upstream of or within, IMP (occurs in retina) PMID:22869374; IMP (occurs in retina outer nuclear layer) PMID:22958920 | involved in, IBA
- Bbs2 (Bardet-Biedl syndrome 2): acts upstream of or within, IMP (occurs in retina outer nuclear layer) PMID:15539463
- Bbs4 (Bardet-Biedl syndrome 4): acts upstream of or within, IMP (occurs in photoreceptor layer) PMID:16794820; IMP (occurs in photoreceptor layer) PMID:17591906; IMP (occurs in eye) PMID:20398886; IMP (occurs in retina) PMID:21444805; 2 more
- Bsg (basigin): acts upstream of or within, ISO | involved in, IMP PMID:25957687; IEA; ISO
- Cdhr1 (cadherin-related family member 1): acts upstream of or within, IMP (occurs in retina) PMID:11738025 | involved in, IEA; ISO
- Cep290 (centrosomal protein 290): acts upstream of or within, IGI with Bbs4 (occurs in retina) PMID:23943788; IMP (occurs in retina) PMID:23943788
- Cib2 (calcium and integrin binding family member 2): involved in, IDA PMID:23023331
- Clcn3 (chloride channel, voltage-sensitive 3): acts upstream of or within, IMP (occurs in retina) PMID:11182090
- Cln8 (CLN8 transmembrane ER and ERGIC protein): acts upstream of or within, IMP (occurs in retina) PMID:15565184; IMP (occurs in retina) PMID:9151333
- Cngb1 (cyclic nucleotide gated channel beta 1): acts upstream of or within, IMP PMID:15634774
- Crb1 (crumbs family member 1, photoreceptor morphogenesis associated): acts upstream of or within, IMP (part of retina homeostasis) PMID:17234588; IMP (part of retina homeostasis) PMID:25147295 | involved in, IEA
- Crb2 (crumbs family member 2): involved in, IMP PMID:23001562; IEA
- Crocc (ciliary rootlet coiled-coil, rootletin): acts upstream of or within, IMP (occurs in camera-type eye photoreceptor cell; occurs in retina) PMID:15870283
- Dram2 (DNA-damage regulated autophagy modulator 2): acts upstream of or within, IMP PMID:37691820 | involved in, IMP PMID:25983245; IBA; IEA; ISO
- Ercc6 (excision repair cross-complementing rodent repair deficiency, complementation group 6): acts upstream of or within, IMP PMID:17145777
- Esrrb (estrogen related receptor, beta): involved in, IMP PMID:20534447
- Iqcb1 (IQ calmodulin-binding motif containing 1): involved in, IEA; ISO; ISS PMID:15723066
- Lca5 (Leber congenital amaurosis 5 (human)): acts upstream of or within, IMP (occurs in photoreceptor layer) PMID:21606596
- Mak (male germ cell-associated kinase): acts upstream of or within, IMP (occurs in retinal cone cell; occurs in retina) PMID:21148103; IMP (occurs in retinal rod cell; occurs in retina) PMID:21148103 | involved in, IMP PMID:21148103
- Map1a (microtubule-associated protein 1 A): acts upstream of or within, IGI with Tulp1 PMID:22323461; IGI with Tub PMID:22323461
- Mkks (McKusick-Kaufman syndrome): acts upstream of or within, IMP PMID:15772095; IMP (occurs in photoreceptor layer) PMID:16170314
- Nphp4 (nephronophthisis 4 (juvenile) homolog (human)): acts upstream of or within, IMP (occurs in retina) PMID:21078623
- Nxnl1 (nucleoredoxin-like 1): acts upstream of or within, ISO | involved in, IMP PMID:25957687; IEA; ISO
- Nxnl2 (nucleoredoxin-like 2): involved in, IEA
- Pde6a (phosphodiesterase 6A, cGMP-specific, rod, alpha): acts upstream of or within, IMP (occurs in retina) PMID:22183357
- Rho (rhodopsin): acts upstream of or within, IMP (occurs in retina) PMID:22183357 | involved in, IMP PMID:32312889
- Rp1 (retinitis pigmentosa 1 (human)): involved in, IMP PMID:16126734; IBA
- Rp1l1 (retinitis pigmentosa 1 homolog like 1): involved in, IMP PMID:19657028; IBA; IEA; ISO
- Saxo6 (stabilizer of axonemal microtubules 6): acts upstream of or within, IMP (occurs in retinal pigment epithelial cell; occurs in retina) PMID:18805803
- Slc2a1 (solute carrier family 2 (facilitated glucose transporter), member 1): involved in, ISS; IEA; ISO
- Spata7 (spermatogenesis associated 7): involved in, IMP PMID:25398945; IBA
- Tmem216 (transmembrane protein 216): involved in, ISS
- Tub (TUB bipartite transcription factor): acts upstream of or within, IMP PMID:10629044
- Tulp1 (TUB like protein 1): acts upstream of or within, IMP (occurs in retina) PMID:10549638; IMP PMID:10607826; IMP (occurs in retina) PMID:17525220; IMP (occurs in retina) PMID:22183357 | involved in, IMP PMID:19218615
- Ush2a (usherin): acts upstream of or within, IMP (occurs in retina) PMID:17360538 | involved in, IEA; ISO
- Usp45 (ubiquitin specific petidase 45): involved in, IMP PMID:30573563

Genes annotated directly: involved in, ISO (6):
Adgrv1, Cdh23, Pcdh15, Prom1, Rab28, Ush1c

Genes annotated directly: involved in, IEA; ISO (5):
- Bbs1 (Bardet-Biedl syndrome 1)
- Bbs10 (Bardet-Biedl syndrome 10)
- Clrn1 (clarin 1)
- Nphp3 (nephronophthisis 3 (adolescent))
- Ush1g (USH1 protein network component sans)
